Organism: Rattus norvegicus
Source: Rat Genome Database disease ontology annotations
Evidence codes: ISO sequence orthology

Genes annotated directly (1):
- Gcm2 (glial cells missing transcription factor 2): ISO from OMIM; ISO from ClinVar PMID:12682016

Disease: familial isolated hypoparathyroidism 2
A familial isolated hypoparathyroidism that has material basis in homozygous mutation in the glial cells missing transcription factor-2 GCM2 gene on chromosome 6p24. Some patients have been reported with heterozygous mutations in the GCM2 gene.
Identifier: DOID:0061151
Synonyms: FIH2
Parent terms: is a autosomal dominant disease; is a autosomal recessive disease; is a familial isolated hypoparathyroidism
